# MSX2

Organism: Homo sapiens
Source: miEAA, miRTarBase mature

microRNAs (28):
- hsa-miR-1252-5p
- hsa-miR-148b-5p
- hsa-miR-181a-2-3p
- hsa-miR-2277-3p
- hsa-miR-3195
- hsa-miR-3660
- hsa-miR-3686
- hsa-miR-3692-3p
- hsa-miR-3928-5p
- hsa-miR-4277
- hsa-miR-4293
- hsa-miR-4436b-5p
- hsa-miR-4526
- hsa-miR-4533
- hsa-miR-4691-5p
- hsa-miR-4742-3p
- hsa-miR-4747-5p
- hsa-miR-503-3p
- hsa-miR-5196-5p
- hsa-miR-587
- hsa-miR-615-5p
- hsa-miR-6509-3p
- hsa-miR-6773-3p
- hsa-miR-6787-3p
- hsa-miR-6792-3p
- hsa-miR-6806-3p
- hsa-miR-6874-3p
- hsa-miR-6879-3p
